# autosomal dominant limb-girdle muscular dystrophy type 1

Organism: Drosophila melanogaster
Source: Alliance of Genome Resources disease annotations
Evidence codes: IEA electronic annotation

An autosomal dominant limb-girdle muscular dystrophy that has material basis in heterozygous mutation in the DNAJB6 gene on chromosome 7q36.

Associated genes (4):
- CG2887 (uncharacterized protein): implicated via orthology, IEA based on SIS1 (Sce)
- CG5001 (uncharacterized protein): implicated via orthology, IEA based on SIS1 (Sce)
- DnaJ-1 (DnaJ-like-1): implicated via orthology, IEA based on SIS1 (Sce)
- mrj (mrj): implicated via orthology, IEA based on DNAJB6 (Hsa) | implicated, CEA (P{UAS-Flag-mrj.F101I}unspecified) PMID:26744327; CEA (P{UAS-Flag-mrj.F105L}unspecified) PMID:26744327

Identifier: DOID:0110305
Synonyms: autosomal dominant limb-girdle muscular dystrophy 1; AUTOSOMAL DOMINANT LIMB-GIRDLE MUSCULAR DYSTROPHY TYPE 1D (DNAJB6); autosomal dominant limb-girdle muscular dystrophy type 1E; LGMD1D; LGMD1E; LGMDD1
Parent terms: is a autosomal dominant limb-girdle muscular dystrophy
